advanced sleep phase syndrome 1
Mus musculus, Alliance of Genome Resources disease annotations

An advanced sleep phase syndrome that has material basis in heterozygous mutation in the PER2 gene on chromosome 2q37.

Identifier: DOID:0110011
Synonyms: familial advanced sleep phase syndrome 1; FASPS1; PER2-RELATED CONDITION
Parent terms: is a advanced sleep phase syndrome
Evidence codes: IEA electronic annotation; TAS traceable author statement

Associated genes (1):
- Per2 (period circadian clock 2): implicated via orthology, IEA based on PER2 (Hsa) | implicated, TAS (Per2<M1Btlr>)
